Organism: Candida albicans SC5314
Source: Gene Ontology annotations
Aspect: biological process
Evidence codes: IBA biological aspect of ancestor; IMP mutant phenotype

Genes annotated directly (20):
- AFT2 (Aft2p): acts upstream of or within, IMP PMID:23626810
- APM4 (Apm4p): acts upstream of or within, IMP PMID:41178127
- CAALFM_CR06920WA (uncharacterized protein): acts upstream of or within, IMP PMID:41263677
- CDC14 (phosphoprotein phosphatase): acts upstream of or within, IMP PMID:36876065
- DFI1 (Dfi1p): acts upstream of or within, IMP PMID:24155896
- EIS1: acts upstream of or within, IMP PMID:40294162
- KER1: acts upstream of or within, IMP PMID:40294162
- MIR1 (Mir1p): acts upstream of or within, IMP PMID:40083413
- MSS2: acts upstream of or within, IMP PMID:41263677
- MSS4 (1-phosphatidylinositol-4-phosphate 5-kinase): acts upstream of or within, IMP PMID:22891265
- PUT1 (proline dehydrogenase): acts upstream of or within, IMP PMID:37917600
- PUT2 (1-pyrroline-5-carboxylate dehydrogenase): acts upstream of or within, IMP PMID:37917600
- PUT3 (Put3p): acts upstream of or within, IMP PMID:37917600
- RIM8 (Rim8p): acts upstream of or within, IMP PMID:41263677
- SAC1 (phosphatidylinositol-3-phosphatase): acts upstream of or within, IMP PMID:41263677
- SEG1: acts upstream of or within, IMP PMID:40294162
- SPA2 (Spa2p): involved in, IBA
- STT4 (1-phosphatidylinositol 4-kinase): acts upstream of or within, IMP PMID:22891265
- USO5 (Uso5p): acts upstream of or within, IMP PMID:26024903
- YVC1 (Yvc1p): acts upstream of or within, IMP PMID:24368068

Further genes annotated to more specific terms (5):
- ASC1 (40S ribosomal protein RACK1)
- GAL10 (bifunctional UDP-glucose 4-epimerase/aldose 1-epimerase)
- GPA2 (guanine nucleotide-binding protein subunit alpha)
- HSL1 (protein kinase)
- AHR1 (Zn(II)2Cys6 transcription factor AHR1)

GO term: invasive filamentous growth
The growth of colonies in filamentous chains of cells into a substrate.
Identifier: GO:0036267
Synonyms: invasive growth
Parent terms: is a growth of unicellular organism as a thread of attached cells
Child terms with annotated genes: invasive growth in response to glucose limitation (5); invasive growth in response to heat (1)
